Relations of Homo sapiens CHAF1B in curated interaction databases, through Pathway Commons

CHAF1B interacts with ADNP (BioGRID) [PMID 24981860]; ADNP2 (BioGRID) [PMID 24981860]; APP (BioGRID) [PMID 21832049]; ARB2A (BioGRID) [PMID 33961781]; ASF1A (IntAct/DIP/BioGRID/HPRD) [PMID 11897662, 16980972, 24981860, 26167883, 34079125]; ASF1B (IntAct/DIP/BioGRID/HPRD) [PMID 11897662, 16980972, 17353931, 26167883, 26527279, 27705803 and 3 more]; BANF1 (BioGRID) [PMID 19759913]; BCAR1 (BioGRID) [PMID 33001583]; BCL11A (BioGRID) [PMID 24981860]; BPTF (BioGRID) [PMID 24981860]; BRD1 (BioGRID) [PMID 31753913]; BRD2 (BioGRID) [PMID 30554943]; BRD3 (BioGRID) [PMID 30554943]; BRD4 (BioGRID) [PMID 30554943, 32416067]; BRMS1L (BioGRID) [PMID 24981860]; C17orf49 (BioGRID) [PMID 24981860]; CBX1 (IntAct/BioGRID) [PMID 21888893, 24981860, 26496610, 27705803, 35271311]; CBX3 (IntAct/BioGRID) [PMID 19498464, 20850016, 24981860, 27705803, 34079125]; CBX5 (IntAct/BioGRID) [PMID 12697822, 15306854, 15882967, 19498464, 20562864, 20850016 and 3 more]; CBX6 (BioGRID) [PMID 21282530]; CCDC8 (BioGRID) [PMID 24711643]; CCNF (BioGRID) [PMID 33729478, 36114006]; CD74 (IntAct/BioGRID) [PMID 30833792]; CDK1 (HPRD) [PMID 10938080]; CDK2 (HPRD) [PMID 10938080].
CHAF1B interacts with CDK2AP1 (BioGRID) [PMID 24981860]; CEP72 (IntAct/BioGRID) [PMID 28514442]; CHAF1A (IntAct/DIP/BioGRID/HPRD) [PMID 8858152, 9614144, 19498464, 20080577, 21724829, 22939629 and 6 more]; CHAMP1 (BioGRID) [PMID 24981860]; CHD3 (BioGRID) [PMID 24981860]; CHD4 (BioGRID) [PMID 24981860]; CHD5 (IntAct/BioGRID) [PMID 24981860]; CHEK2 (BioGRID) [PMID 35831314]; CIC (BioGRID) [PMID 29844126]; CIT (BioGRID) [PMID 31586073]; CNOT6L (IntAct/BioGRID) [PMID 17452450]; CUL3 (BioGRID) [PMID 35563538]; CUX1 (IntAct) [PMID 35914814]; CWF19L2 (BioGRID) [PMID 33961781]; DDA1 (BioGRID) [PMID 37689310]; DEDD (BioGRID) [PMID 33961781]; DNAJC9 (IntAct/BioGRID) [PMID 24981860]; DSN1 (BioGRID) [PMID 24981860, 33961781]; EHMT1 (BioGRID) [PMID 24981860]; EHMT2 (BioGRID) [PMID 24981860]; EIF4G1 (IntAct/BioGRID) [PMID 27705803, 33961781]; ESR2 (BioGRID) [PMID 29509190]; EZH2 (BioGRID) [PMID 27634302]; FANCD2 (BioGRID) [PMID 31180492]; FBXO38 (BioGRID) [PMID 33961781].
CHAF1B interacts with FBXW11 (BioGRID) [PMID 25515538]; FURIN (BioGRID) [PMID 34709727]; FZR1 (BioGRID) [PMID 33306668]; GATAD2A (BioGRID) [PMID 24981860]; GATAD2B (BioGRID) [PMID 24981860]; H2BC10 (BioGRID) [PMID 34079125]; H2BC4 (BioGRID) [PMID 34079125]; H2BC6 (BioGRID) [PMID 34079125]; H2BC7 (BioGRID) [PMID 34079125]; H2BC8 (BioGRID) [PMID 34079125]; H3-3A (IntAct/BioGRID) [PMID 27705803, 33961781, 36089195]; H3-3B (IntAct/BioGRID) [PMID 27705803, 33961781, 36089195]; H3-4 (BioGRID) [PMID 20850016, 20953179]; H3C1 (BIND/IntAct/DIP/BioGRID/HPRD) [PMID 14718166, 15664198, 16622419, 17081972, 19410544, 19410545 and 16 more]; H3C10 (BIND/IntAct/DIP/BioGRID/HPRD) [PMID 14718166, 15664198, 16622419, 17081972, 19410544, 19410545 and 16 more]; H3C11 (BIND/IntAct/DIP/BioGRID/HPRD) [PMID 14718166, 15664198, 16622419, 17081972, 19410544, 19410545 and 16 more]; H3C12 (BIND/IntAct/DIP/BioGRID/HPRD) [PMID 14718166, 15664198, 16622419, 17081972, 19410544, 19410545 and 16 more]; H3C13 (BioGRID) [PMID 21724829]; H3C14 (BioGRID) [PMID 21724829]; H3C15 (BioGRID) [PMID 21724829]; H3C2 (BIND/IntAct/DIP/BioGRID/HPRD) [PMID 14718166, 15664198, 16622419, 17081972, 19410544, 19410545 and 16 more]; H3C3 (BIND/IntAct/DIP/BioGRID/HPRD) [PMID 14718166, 15664198, 16622419, 17081972, 19410544, 19410545 and 16 more]; H3C4 (BIND/IntAct/DIP/BioGRID/HPRD) [PMID 14718166, 15664198, 16622419, 17081972, 19410544, 19410545 and 16 more]; H3C6 (BIND/IntAct/DIP/BioGRID/HPRD) [PMID 14718166, 15664198, 16622419, 17081972, 19410544, 19410545 and 16 more]; H3C7 (BIND/IntAct/DIP/BioGRID/HPRD) [PMID 14718166, 15664198, 16622419, 17081972, 19410544, 19410545 and 16 more].
CHAF1B interacts with H3C8 (BIND/IntAct/DIP/BioGRID/HPRD) [PMID 14718166, 15664198, 16622419, 17081972, 19410544, 19410545 and 16 more]; H4C1 (IntAct/BioGRID) [PMID 21724829, 24981860, 28514442, 30804502, 33961781, 35831314]; H4C11 (IntAct/BioGRID) [PMID 21724829, 24981860, 28514442, 30804502, 33961781, 35831314]; H4C12 (IntAct/BioGRID) [PMID 21724829, 24981860, 28514442, 30804502, 33961781, 35831314]; H4C13 (IntAct/BioGRID) [PMID 21724829, 24981860, 28514442, 30804502, 33961781, 35831314]; H4C14 (IntAct/BioGRID) [PMID 21724829, 24981860, 28514442, 30804502, 33961781, 35831314]; H4C15 (IntAct/BioGRID) [PMID 21724829, 24981860, 28514442, 30804502, 33961781, 35831314]; H4C16 (IntAct/BioGRID) [PMID 21724829, 24981860, 28514442, 30804502, 33961781, 35831314]; H4C2 (IntAct/BioGRID) [PMID 21724829, 24981860, 28514442, 30804502, 33961781, 35831314]; H4C3 (IntAct/BioGRID) [PMID 21724829, 24981860, 28514442, 30804502, 33961781, 35831314]; H4C4 (IntAct/BioGRID) [PMID 21724829, 24981860, 28514442, 30804502, 33961781, 35831314]; H4C5 (IntAct/BioGRID) [PMID 21724829, 24981860, 28514442, 30804502, 33961781, 35831314]; H4C6 (IntAct/BioGRID) [PMID 21724829, 24981860, 28514442, 30804502, 33961781, 35831314]; H4C8 (IntAct/BioGRID) [PMID 21724829, 24981860, 28514442, 30804502, 33961781, 35831314]; H4C9 (IntAct/BioGRID) [PMID 21724829, 24981860, 28514442, 30804502, 33961781, 35831314]; HAT1 (DIP/BioGRID) [PMID 20080577, 35831314]; HDAC2 (BioGRID) [PMID 30737378]; HMGXB4 (BioGRID) [PMID 24981860]; INSL3 (IntAct/BioGRID) [PMID 26186194, 28514442, 33961781]; IPO4 (BioGRID) [PMID 35831314]; IRF7 (IntAct/BioGRID) [PMID 30833792]; JUN (IntAct) [PMID 25609649]; KDM4A (BioGRID) [PMID 33961781]; KIF20A (BioGRID) [PMID 31586073]; KNL1 (BioGRID) [PMID 33961781].
CHAF1B interacts with LIN37 (BioGRID) [PMID 24981860]; LIN9 (BioGRID) [PMID 24981860]; LRIF1 (IntAct/BioGRID) [PMID 24981860, 26496610]; MBD2 (BioGRID) [PMID 24981860]; MBD3 (BioGRID) [PMID 24981860]; MCM2 (DIP) [PMID 26167883]; MIS12 (BioGRID) [PMID 24981860]; MTA2 (BioGRID) [PMID 24981860]; MTA3 (BioGRID) [PMID 24981860]; MYBL2 (BioGRID) [PMID 24981860]; MYC (IntAct/BioGRID) [PMID 21150319, 30415952]; NASP (DIP/BioGRID) [PMID 20080577, 35831314]; NCOR2 (BioGRID) [PMID 32508530]; NFATC2 (BioGRID) [PMID 27637333]; NRP1 (BioGRID) [PMID 34709727]; NSL1 (BioGRID) [PMID 24981860, 33961781]; NUDC (IntAct/BioGRID) [PMID 27705803]; NUP50 (BioGRID) [PMID 34079125]; OBSL1 (BioGRID) [PMID 24711643]; PARP1 (DIP) [PMID 20080577]; PCGF6 (BioGRID) [PMID 24981860]; PCNA (BioGRID) [PMID 22939629, 26344197]; PDPK1 (IntAct/BioGRID) [PMID 31980649]; PFDN2 (IntAct/BioGRID) [PMID 27705803]; PFDN4 (IntAct/BioGRID) [PMID 27705803].
CHAF1B interacts with PHB1 (BioGRID) [PMID 27025967]; PLEKHA4 (BioGRID) [PMID 31091453]; PLEKHH1 (IntAct) [PMID 35914814]; PMF1 (BioGRID) [PMID 24981860]; POGZ (BioGRID) [PMID 24981860]; PRC1 (BioGRID) [PMID 31586073]; PRKDC (DIP) [PMID 20080577]; PRKN (BioGRID) [PMID 35256949, 35509820]; PWWP2A (BioGRID) [PMID 24981860]; RAB33B (BioGRID) [PMID 33961781]; RBBP4 (IntAct/DIP/BioGRID/HPRD) [PMID 8858152, 9614144, 20080577, 24981860, 27705803, 33961781 and 1 more]; RBBP7 (DIP) [PMID 20080577]; RBPJ (IntAct/BioGRID) [PMID 25609649]; RECQL4 (BioGRID) [PMID 29229926]; RPL10 (IntAct/BioGRID) [PMID 26496610]; RPS19BP1 (BioGRID) [PMID 24981860]; SAP30 (BioGRID) [PMID 24981860]; SCAI (BioGRID) [PMID 24981860]; SETDB1 (BioGRID) [PMID 19498464]; SGO1 (BioGRID) [PMID 24981860]; SMAD4 (IntAct/BioGRID) [PMID 25609649]; SMARCA1 (BioGRID) [PMID 24981860]; SOX2 (IntAct/BioGRID) [PMID 23667531]; ST13 (BioGRID) [PMID 35831314]; SUMO2 (BioGRID) [PMID 19394292].
CHAF1B interacts with SUZ12 (BioGRID) [PMID 27634302]; TEAD2 (IntAct/BioGRID) [PMID 25609649]; TERF2IP (BioGRID) [PMID 34079125]; TRIM28 (IntAct/BioGRID) [PMID 19498464, 27705803]; TRIM67 (BioGRID) [PMID 36215168]; UGP2 (BioGRID) [PMID 33961781]; UHRF2 (BioGRID) [PMID 27114453]; WAPL (BioGRID) [PMID 33961781]; WIZ (BioGRID) [PMID 24981860]; XRCC5 (DIP) [PMID 20080577]; XRCC6 (DIP) [PMID 20080577]; YWHAB (BioGRID) [PMID 35271311]; YWHAE (IntAct/BioGRID) [PMID 31980649, 35271311]; YWHAZ (BioGRID) [PMID 35271311]; ZNF330 (BioGRID) [PMID 34079125]; ZNF644 (BioGRID) [PMID 24981860]; ZNF879 (IntAct) [PMID 35914814]; ZRANB1 (BioGRID) [PMID 35944360].
CHAF1B is in a complex with ASF1A (CORUM) [PMID 14718166, 15664198]; ASF1B (CORUM) [PMID 14718166, 15664198]; CHAF1A (IntAct/CORUM) [PMID 7600578, 8858152, 9614144, 10322140, 14519857, 14681455 and 2 more]; CHEK2 (CORUM) [PMID 15664198]; H3C1 (CORUM) [PMID 14718166, 15664198]; H3C10 (CORUM) [PMID 14718166, 15664198]; H3C11 (CORUM) [PMID 14718166, 15664198]; H3C12 (CORUM) [PMID 14718166, 15664198]; H3C2 (CORUM) [PMID 14718166, 15664198]; H3C3 (CORUM) [PMID 14718166, 15664198]; H3C4 (CORUM) [PMID 14718166, 15664198]; H3C6 (CORUM) [PMID 14718166, 15664198]; H3C7 (CORUM) [PMID 14718166, 15664198]; H3C8 (CORUM) [PMID 14718166, 15664198]; H4C1 (CORUM) [PMID 14718166]; H4C11 (CORUM) [PMID 14718166]; H4C12 (CORUM) [PMID 14718166]; H4C13 (CORUM) [PMID 14718166]; H4C14 (CORUM) [PMID 14718166]; H4C15 (CORUM) [PMID 14718166]; H4C16 (CORUM) [PMID 14718166]; H4C2 (CORUM) [PMID 14718166]; H4C3 (CORUM) [PMID 14718166]; H4C4 (CORUM) [PMID 14718166]; H4C5 (CORUM) [PMID 14718166].
CHAF1B is in a complex with H4C6 (CORUM) [PMID 14718166]; H4C8 (CORUM) [PMID 14718166]; H4C9 (CORUM) [PMID 14718166]; HAT1 (CORUM) [PMID 14718166]; HIRA (CORUM) [PMID 15664198]; IPO4 (CORUM) [PMID 14718166]; NASP (CORUM) [PMID 14718166, 15664198]; RBBP4 (IntAct/CORUM) [PMID 7600578, 8858152, 9614144, 10322140, 14519857, 14681455 and 1 more]; ST13 (CORUM) [PMID 15664198].